Organism: Homo sapiens
Source: LncTarD

Positively regulated targets (3):
- MIR31HG (MIR31 host gene): Psoriasis, cell proliferation(+);cell cycle(+); PMID 30180891
- NLUCAT1: Lung adenocarcinoma, chemosensitivity(-);apoptosis process(-); PMID 31417181
- PCDHB17P (protocadherin beta 17 pseudogene): Breast cancer, transcriptional regulation, cell metastasis(+);angiogenesis(+);cell migration(-);cell invasion(-); PMID 34350110

Negatively regulated targets (1):
- NKILA (NF-kappaB interacting lncRNA): Breast cancer, cell migration(+);cell invasion(+);; PMID 31282094

Regulator (lncRNA or gene): NFKB1 (nuclear factor kappa B subunit 1)
